Organism: Caenorhabditis elegans
Source: Gene Ontology annotations
Aspect: cellular component
Evidence codes: ISS sequence or structural similarity

Genes annotated directly (1):
- best-1 (Bestrophin homolog 1): located in, ISS

Further genes annotated to more specific terms (46):
- act-4 (Actin;Actin-4)
- B0024.4 (CUB_2 domain-containing protein)
- bcf-1 (bacterial colonization factor)
- C26B9.5 (Serine protease K12H4.7)
- C29F3.7 (CUB-like domain-containing protein)
- cav-1 (Caveolin;Caveolin-1)
- cav-2 (Caveolin-2)
- ctsa-2 (Carboxypeptidase)
- ctsa-3.1 (Serine carboxypeptidase ctsa-3.1)
- ctsa-4.2 (Carboxypeptidase)
- dct-17 (CUB-like domain-containing protein)
- dod-19 (Downstream Of DAF-16 (regulated by DAF-16);GH131_N domain-containing protein;IgGFc_binding domain-containing protein)
- F35E12.10 (CUB-like domain-containing protein)
- F53C11.1 (CUB-like domain-containing protein;CUB_2 domain-containing protein)
- F54E2.1 (CUB_2 domain-containing protein)
- F56F10.1 (Putative serine protease F56F10.1)
- gfi-1 (ET module)
- hpo-6 (CUB_2 domain-containing protein)
- hsp-90 (Heat shock protein 90)
- irg-8 (CUB_2 domain-containing protein)
- K08D8.6 (CUB-like domain-containing protein;CUB_2 domain-containing protein)
- kqt-3 (Potassium voltage-gated channel subfamily KQT member 1)
- lec-1 (32 kDa beta-galactoside-binding lectin;Galectin)
- lec-2 (32 kDa GBP;Galectin)
- lec-4 (Galectin)
- lec-5 (Galectin)
- nep-17 (Peptidase_M13_N domain-containing protein)
- nep-22 (Neprilysin)
- pcp-2 (Peptidase S28)
- pcp-3 (Peptidase S28)
- pcp-4 (Prolyl Carboxy Peptidase like)
- pho-1 (Intestinal acid phosphatase)
- sli-1 (E3 ubiquitin-protein ligase CBL)
- sssh-1 (UPAR/Ly6 domain-containing protein qvr)
- stl-1 (Stomatin-like protein stl-1)
- T19D12.4 (VWFA domain-containing protein)
- T27F6.6 (Putative neutral sphingomyelinase)
- tag-10 (DPPIV_N domain-containing protein;Protein TolB;Translocation protein TolB)
- tre-3 (Trehalase)
- unc-5 (Netrin receptor unc-5)
- vha-1 (V-type proton ATPase 16 kDa proteolipid subunit c 1)
- vha-19 (V-type proton ATPase subunit S1)
- vps-32.1 (Charged multivesicular body protein 4b)
- Y12A6A.1 (TPM domain-containing protein)
- Y16B4A.2 (Carboxypeptidase)
- Y54G2A.18 (Endoplasmic reticulum transmembrane protein)

GO term: membrane microdomain
A membrane region with a lipid composition that is distinct from that of the membrane regions that surround it.
Identifier: GO:0098857
Parent terms: is a membrane
Child terms with annotated genes: membrane raft (46)
